# substrate-dependent cell migration

Organism: Homo sapiens
Source: Harmonizome dataset GO Biological Process Annotations 2025
Set type: biological process
Association: gene-biological process associations from curated gene annotations
Measurement: association by literature curation

The orderly movement of a cell from one site to another along a substrate such as the extracellular matrix; the migrating cell forms a protrusion that attaches to the substrate. (Gene Ontology, GO_0006929)

Genes (14):
ANKS1A, CD2AP, EPHA8, ITGA11, ITGA2, ITGB1BP1, NRP1, NTN1, OPHN1, P2RY12, PTPRC, SDCBP, SHTN1, VEGFC

Link: http://amigo.geneontology.org/amigo/term/GO:0006929
